Organism: Arabidopsis thaliana
Source: Gene Ontology annotations
Aspect: molecular function
Evidence codes: IDA direct assay

Genes annotated directly (3):
- DOGT1 (don-glucosyltransferase 1): enables, IDA PMID:15342621
- UGT73C1 (UDP-glucosyl transferase 73C1): enables, IDA PMID:15342621
- UGT85A1 (UDP-Glycosyltransferase superfamily protein): enables, IDA PMID:15342621

GO term: trans-zeatin O-beta-D-glucosyltransferase activity
Catalysis of the reaction: trans-zeatin + UDP-D-glucose = O-beta-D-glucosyl-trans-zeatin + H+ + UDP.
Identifier: GO:0050403
Synonyms: zeatin O-b-D-glucosyltransferase activity
Parent terms: is a UDP-glucosyltransferase activity
